Linear nevus sebaceus syndrome
Homo sapiens, Orphanet rare diseases and associated genes

A rare nevus syndrome characterized by the association of an nevus sebaceous with a broad spectrum of abnormalities that affect many organ systems, most commonly the eye, skeletal and central nervous system.

Identifier: ORPHA:2612
Parent terms: is a Malformation syndrome with hamartosis; is a Rare genetic nevus; is a Rare nevus

Associated genes (3):
- HRAS (HRas proto-oncogene, GTPase): disease-causing somatic mutation(s), PMID:22683711
- KRAS (KRas proto-oncogene, GTPase): disease-causing somatic mutation(s), PMID:22683711
- NRAS (NRAS proto-oncogene, GTPase): candidate gene tested, (not yet assessed) PMID:25914220
